Transcription factor: JHD2 (histone demethylase)
Species: Saccharomyces cerevisiae
Database: TFLink, small- and large-scale evidence

Targets (1):
EFB1
